Organism: Homo sapiens
Source: Harmonizome dataset GTEx Tissue-Specific Aging Signatures
Set type: tissue sample
Association: gene-tissue sample associations by differential expression of gene across tissue samples
Measurement: gene expression by RNA-seq

Increased expression (119):
- EYA4 (EYA transcriptional coactivator and phosphatase 4)
- KIF23-AS1 (KIF23 and PAQR5 antisense RNA 1)
- PTCHD4 (patched domain containing 4)
- EDA2R (ectodysplasin A2 receptor)
- XPNPEP3 (X-prolyl aminopeptidase 3)
- MSANTD2 (Myb/SANT DNA binding domain containing 2)
- RPS3AP34 (RPS3A pseudogene 34)
- SPON2 (spondin 2)
- TMEM260 (transmembrane protein 260)
- DNASE1 (deoxyribonuclease 1)
- TBCK (TBC1 domain containing kinase)
- SPDYA (speedy/RINGO cell cycle regulator family member A)
- DCAF4L1 (DDB1 and CUL4 associated factor 4 like 1)
- ATP6V1B1 (ATPase H+ transporting V1 subunit B1)
- DNASE1L2 (deoxyribonuclease 1 like 2)
- ZNF785 (zinc finger protein 785)
- LINC02696 (long intergenic non-protein coding RNA 2696)
- FBXL4 (F-box and leucine rich repeat protein 4)
- FOXD2-AS1 (FOXD2 adjacent opposite strand RNA 1)
- ELOVL7 (ELOVL fatty acid elongase 7)
- ZBTB48 (zinc finger and BTB domain containing 48)
- TMC2 (transmembrane channel like 2)
- CEP44 (centrosomal protein 44)
- RBM12B (RNA binding motif protein 12B)
- RSRP1 (arginine and serine rich protein 1)
- VAX2 (ventral anterior homeobox 2)
- LSMEM1 (leucine rich single-pass membrane protein 1)
- MANEA-DT (MANEA divergent transcript)
- FOXP1-DT (FOXP1 divergent transcript)
- SHROOM1 (shroom family member 1)
- CLEC2B (C-type lectin domain family 2 member B)
- FAM234B (family with sequence similarity 234 member B)
- RPL13AP26 (ribosomal protein L13a pseudogene 26)
- SRGAP2 (SLIT-ROBO Rho GTPase activating protein 2)
- UBN2 (ubinuclein 2)
- ASXL3 (ASXL transcriptional regulator 3)
- SANBR (SANT and BTB domain regulator of CSR)
- RGS17 (regulator of G protein signaling 17)
- PEX6 (peroxisomal biogenesis factor 6)
- ATXN3 (ataxin 3)
- DISC1 (DISC1 scaffold protein)
- TBX19 (T-box transcription factor 19)
- SWT1 (SWT1 RNA endoribonuclease homolog)
- SNRNP48 (small nuclear ribonucleoprotein U11/U12 subunit 48)
- ZNF808 (zinc finger protein 808)
- SFXN5 (sideroflexin 5)
- ZNF674 (zinc finger protein 674)
- PCDHB2 (protocadherin beta 2)
- P2RX2 (purinergic receptor P2X 2)
- GIT1 (GIT ArfGAP 1)
- TRA2A (transformer 2 alpha homolog)
- TMEM81 (transmembrane protein 81)
- C12orf60 (chromosome 12 open reading frame 60)
- DNAJB2 (DnaJ heat shock protein family (Hsp40) member B2)
- CLDN15 (claudin 15)
- ZGLP1 (zinc finger GATA like protein 1)
- CLK1 (CDC like kinase 1)
- NSUN6 (NOP2/Sun RNA methyltransferase 6)
- PAG1 (phosphoprotein membrane anchor with glycosphingolipid microdomains 1)
- HAUS3 (HAUS augmin like complex subunit 3)
- TCP10L (t-complex 10 like)
- ZMYM1 (zinc finger MYM-type containing 1)
- JRKL (JRK like)
- NTAN1P2 (N-terminal asparagine amidase pseudogene 2)
- LIPC (lipase C, hepatic type)
- SPMIP8 (sperm microtubule inner protein 8)
- MMP17 (matrix metallopeptidase 17)
- NLRP1 (NLR family pyrin domain containing 1)
- HEY2 (hes related family bHLH transcription factor with YRPW motif 2)
- TAS2R20 (taste 2 receptor member 20)
- LTBP2 (latent transforming growth factor beta binding protein 2)
- ACYP1 (acylphosphatase 1)
- VWCE (von Willebrand factor C and EGF domains)
- TMEM116 (transmembrane protein 116)
- CTAGE7P (CTAGE family member 7, pseudogene)
- ANKRD23 (ankyrin repeat domain 23)
- MDM4 (MDM4 regulator of p53)
- RPS3AP38 (RPS3A pseudogene 38)
- LINC00506 (long independently transcribed non-coding RNA 506)
- CCDC154 (coiled-coil domain containing 154)
- PTEN (phosphatase and tensin homolog)
- ACADL (acyl-CoA dehydrogenase long chain)
- GDF15 (growth differentiation factor 15)
- RORB (RAR related orphan receptor B)
- LRRC2 (leucine rich repeat containing 2)
- DRD2 (dopamine receptor D2)
- GALNS (galactosamine (N-acetyl)-6-sulfatase)
- TRMT13 (tRNA methyltransferase 13)
- CMTM1 (CKLF like MARVEL transmembrane domain containing 1)
- BORCS8-MEF2B (BORCS8-MEF2B readthrough)
- CHORDC1 (cysteine and histidine rich domain containing 1)
- LOC107985101 (uncharacterized LOC107985101)
- ANO2 (anoctamin 2)
- INTS6-AS1 (INTS6 antisense RNA 1)
- GAL3ST4 (galactose-3-O-sulfotransferase 4)
- SEC24B-AS1 (SEC24B antisense RNA 1)
- MAFTRR (MAF transcriptional regulator RNA)
- ZMYND10 (zinc finger MYND-type containing 10)
- ITGBL1 (integrin subunit beta like 1)
- PLXDC2 (plexin domain containing 2)
- CA5B (carbonic anhydrase 5B)
- ADAM23 (ADAM metallopeptidase domain 23)
- HAGHL (hydroxyacylglutathione hydrolase like)
- OIP5-AS1 (OIP5 antisense RNA 1)
- THAP9 (THAP domain containing 9)
- C2orf42 (chromosome 2 open reading frame 42)
- THAP2 (THAP domain containing 2)
- ZNF519 (zinc finger protein 519)
- LINC02981 (long independently transcribed non-coding RNA 2981)
- ZC2HC1A (zinc finger C2HC-type containing 1A)
- PCNX4 (pecanex 4)
- TRPV1 (transient receptor potential cation channel subfamily V member 1)
- C18orf54 (chromosome 18 open reading frame 54)
- SLC5A4 (solute carrier family 5 member 4)
- CAPN10-DT (CAPN10 divergent transcript)
- LINC00449 (long intergenic non-protein coding RNA 449)
- OMG (oligodendrocyte myelin glycoprotein)
- ZFYVE27 (zinc finger FYVE-type containing 27)
- HIF1A-AS3 (HIF1A antisense RNA 3)

Decreased expression (67):
NAGA, UQCRFS1, ZNF587B, EID2, PHETA2, SEPHS2, PUF60, PDHB, NCBP2AS2, RNF139, KBTBD4, PRKAG1, ZNF229, DDX19B, ABCF1, TRAPPC2B, TUBB6, RBBP7, PARP1, SLC39A7, UFSP1, PSMD13, FH, ZNF304, ZNF35,
PTPMT1, PSMC2, PSMD6, IDH3A, TRIB1, KTI12, MIR22HG, AIFM1, PWP1, POLR1F, WBP11, MALSU1, SIPA1L1, KCTD20, PSMF1, CAP1, EPOP, ACTRT3, PARL, ELAC2, TIMM17A, KHDRBS1, DDX28, STRAP, PSMB4,
PSMC1, RTCB, KAT5, TLR1, METAP2, LTV1, TMEM70, C14orf119, DDX19A, DHX9, NUBP1, LRRC42, MIF4GD, ADAMTS8, POLR2B, CLP1, UCP2

Gene list: GTEx Esophagus 20-29 vs 40-49
aging signature described by "GTEx [Tissue] [Background Age] vs [Sample Age]" (Genotype Tissue Expression)
